atrioventricular valve morphogenesis
Canis lupus familiaris, Gene Ontology annotations

The process in which the structure of the atrioventricular valve is generated and organized.

Identifier: GO:0003181
Synonyms: AV valve morphogenesis
Parent terms: is a heart valve morphogenesis; part of atrioventricular valve development
Child terms with annotated genes: mitral valve morphogenesis (10); tricuspid valve morphogenesis (6); atrioventricular valve formation (4)
Aspect: biological process
Evidence codes: IEA electronic annotation

Genes annotated directly: involved in, IEA (7):
ACVR1 HEYL NOTCH1 SLIT3 TGFB2 TGFBR2 ZFPM1

Further genes annotated to more specific terms (10):
ADAMTS19, BMPR1A, BMPR2, GATA4, HEY2, MRPL17, SMAD4, SMAD6, SOX4, TWIST1
